# DONEPEZIL

Organism: Homo sapiens
Source: Probes & Drugs

Targets (47):
- CHRM2 (cholinergic receptor muscarinic 2): biochemical pActivity 5.76
- SLC6A3 (solute carrier family 6 member 3): biochemical pActivity 5.01
- CACNA1D (calcium voltage-gated channel subunit alpha1 D): cellular pActivity 4.46
- MAOB (monoamine oxidase B): biochemical pActivity 4.82
- CACNA1F (calcium voltage-gated channel subunit alpha1 F): cellular pActivity 4.46
- KDM4E (lysine demethylase 4E): biochemical pActivity 4.6
- CYP3A4 (cytochrome P450 family 3 subfamily A member 4): biochemical pActivity 4.26
- HTR2A (5-hydroxytryptamine receptor 2A): inducer
- DRD4 (dopamine receptor D4): biochemical pActivity 6.08
- ADRA2A (adrenoceptor alpha 2A): biochemical pActivity 4.89
- BACE1 (beta-secretase 1): biochemical pActivity 6.62
- KCNH2 (potassium voltage-gated channel subfamily H member 2): biochemical pActivity 5.68; cellular pActivity 5.62
- NOS1 (nitric oxide synthase 1): inducer, inhibitor
- PDE5A (phosphodiesterase 5A): biochemical pActivity 7.96
- IL1B (interleukin 1 beta): inducer, inhibitor
- GRIN2C (glutamate ionotropic receptor NMDA type subunit 2C): degrader
- GRIN3B (glutamate ionotropic receptor NMDA type subunit 3B): degrader
- GRIN3A (glutamate ionotropic receptor NMDA type subunit 3A): degrader
- HTR2B (5-hydroxytryptamine receptor 2B): biochemical pActivity 5.09
- CACNA1S (calcium voltage-gated channel subunit alpha1 S): cellular pActivity 4.46
- ABCC4 (ATP binding cassette subfamily C member 4 (PEL blood group)): cellular pActivity 4.14
- ACHE (acetylcholinesterase (Yt blood group)): inhibitor; biochemical pActivity 8.0; cellular pActivity 7.96; drug target
- ABCB11 (ATP binding cassette subfamily B member 11): cellular pActivity 4.11
- CACNA1C (calcium voltage-gated channel subunit alpha1 C): cellular pActivity 4.46
- TNFAIP6 (TNF alpha induced protein 6): inhibitor
- CHRM5 (cholinergic receptor muscarinic 5): biochemical pActivity 4.81
- APP (amyloid beta precursor protein): biochemical pActivity 4.06
- AGTR1 (angiotensin II receptor type 1): biochemical pActivity 4.81
- PDE4D (phosphodiesterase 4D): biochemical pActivity 4.44
- FAAH (fatty acid amide hydrolase): biochemical pActivity 5.28
- SLC6A2 (solute carrier family 6 member 2): biochemical pActivity 5.12
- CHRNE (cholinergic receptor nicotinic epsilon subunit): biochemical pActivity 7.49
- BCHE (butyrylcholinesterase): biochemical pActivity 5.46
- ADRA2C (adrenoceptor alpha 2C): biochemical pActivity 5.21
- ADRA1A (adrenoceptor alpha 1A): biochemical pActivity 5.46; cellular pActivity 5.35
- CHAT (choline O-acetyltransferase): biochemical pActivity 8.28
- HRH3 (histamine receptor H3): biochemical pActivity 5.6
- ABCB1 (ATP binding cassette subfamily B member 1): cellular pActivity 4.46
- MARK4 (microtubule affinity regulating kinase 4): biochemical pActivity 5.28
- SIGMAR1 (sigma receptor chaperone 1): biochemical pActivity 7.84
- GRIN1 (glutamate ionotropic receptor NMDA type subunit 1): degrader
- NFKB1 (nuclear factor kappa B subunit 1): inhibitor
- GRIN2B (glutamate ionotropic receptor NMDA type subunit 2B): degrader
- GRIN2D (glutamate ionotropic receptor NMDA type subunit 2D): degrader
- CHRM1 (cholinergic receptor muscarinic 1): biochemical pActivity 5.09; cellular pActivity 5.27
- NFKB2 (nuclear factor kappa B subunit 2): inhibitor
- GRIN2A (glutamate ionotropic receptor NMDA type subunit 2A): degrader
